Organism: Homo sapiens
Source: Enrichr library Rare Diseases AutoRIF Gene Lists
Set type: genes associated with a disease
Resource: https://amp.pharm.mssm.edu/geneshot/

Genes (37):
- SPAG16 (sperm associated antigen 16)
- FABP9 (fatty acid binding protein 9)
- ADCY10 (adenylate cyclase 10)
- AKAP4 (A-kinase anchoring protein 4)
- IFT27 (intraflagellar transport 27)
- ARC (activity regulated cytoskeleton associated protein)
- GALNT3 (polypeptide N-acetylgalactosaminyltransferase 3)
- IFT81 (intraflagellar transport 81)
- PKD2 (polycystin 2, transient receptor potential cation channel)
- CEP135 (centrosomal protein 135)
- ODF1 (outer dense fiber of sperm tails 1)
- SPAG6 (sperm associated antigen 6)
- OAT (ornithine aminotransferase)
- POLE (DNA polymerase epsilon, catalytic subunit)
- AKAP3 (A-kinase anchoring protein 3)
- TEK (TEK receptor tyrosine kinase)
- FSCB (fibrous sheath CABYR binding protein)
- IFT20 (intraflagellar transport 20)
- DNAAF11 (dynein axonemal assembly factor 11)
- RABL2B (RAB, member of RAS oncogene family like 2B)
- CFAP251 (cilia and flagella associated protein 251)
- ZMYND10 (zinc finger MYND-type containing 10)
- PIP (prolactin induced protein)
- SPAG17 (sperm associated antigen 17)
- SEPTIN12 (septin 12)
- DNALI1 (dynein axonemal light intermediate chain 1)
- ROPN1L (rhophilin associated tail protein 1 like)
- SPEF2 (sperm flagellar and cilia associated 2)
- RHO (rhodopsin)
- GAN (gigaxonin)
- VDAC2 (voltage dependent anion channel 2)
- DNAH5 (dynein axonemal heavy chain 5)
- DNAI2 (dynein axonemal intermediate chain 2)
- DNAH1 (dynein axonemal heavy chain 1)
- ROPN1 (rhophilin associated tail protein 1)
- RSPH6A (radial spoke head 6 homolog A)
- ODAD1 (outer dynein arm docking complex subunit 1)

Gene list: Sterility due to immotile flagella
